minimum
Homo sapiens, Harmonizome dataset GeneRIF Biological Term Annotations

Set type: biological term
Association: gene-biological term associations from literature-supported statements describing functions of genes
Measurement: association by literature curation

Genes (34):
- GNRHR (gonadotropin releasing hormone receptor)
- ATP5F1A (ATP synthase F1 subunit alpha)
- YAP1 (Yes1 associated transcriptional regulator)
- KCNE1 (potassium voltage-gated channel subfamily E regulatory subunit 1)
- MMP13 (matrix metallopeptidase 13)
- CCR5 (C-C motif chemokine receptor 5)
- FST (follistatin)
- MAPT (microtubule associated protein tau)
- BID (BH3 interacting domain death agonist)
- SNCA (synuclein alpha)
- POT1 (protection of telomeres 1)
- ATP5F1C (ATP synthase F1 subunit gamma)
- BRCA1 (BRCA1 DNA repair associated)
- TERC (telomerase RNA component)
- RNGTT (RNA guanylyltransferase and 5'-phosphatase)
- SCN5A (sodium voltage-gated channel alpha subunit 5)
- NR1I2 (nuclear receptor subfamily 1 group I member 2)
- ABCC8 (ATP binding cassette subfamily C member 8)
- ACE (angiotensin I converting enzyme)
- COL3A1 (collagen type III alpha 1 chain)
- ATP5F1B (ATP synthase F1 subunit beta)
- ZYX (zyxin)
- BCAR1 (BCAR1 scaffold protein, Cas family member)
- ALB (albumin)
- CFTR (CF transmembrane conductance regulator)
- HRAS (HRas proto-oncogene, GTPase)
- HSPA1A (heat shock protein family A (Hsp70) member 1A)
- DPY30 (dpy-30 histone methyltransferase complex regulatory subunit)
- F8 (coagulation factor VIII)
- PIF1 (PIF1 5'-to-3' DNA helicase)
- SPP1 (secreted phosphoprotein 1)
- KCNQ1 (potassium voltage-gated channel subfamily Q member 1)
- PTEN (phosphatase and tensin homolog)
- ABCA1 (ATP binding cassette subfamily A member 1)
